Organism: Homo sapiens
Source: Rat Genome Database disease ontology annotations
Evidence codes: EXP inferred from experiment; IAGP association of genotype and phenotype

Genes annotated directly (1):
- CLCN5 (Cl-/H+ antiporter 5): EXP from CTD; IAGP from ClinVar; IAGP from OMIM; 9 more

Disease: X-linked nephrolithiasis type I
A renal tubular transport disease characterized by proximal renal tubular reabsorptive failure, hypercalciuria, nephrolithiasis, and renal insufficiency with absence of rickets that has material basis in hemizygous or homozygous mutation in the CLCN5 gene on chromosome Xp11.23.
Identifier: DOID:0111798
Synonyms: Nephrolithiasis 1; NEPHROLITHIASIS, X-LINKED RECESSIVE; Nephrolithiasis, X-Linked Recessive, Type 1; NPHL1; Urolithiasis, X-Linked Recessive, Type 1; X-linked nephrolithiasis with renal failure
Parent terms: is a X-linked recessive disease; is a calcium oxalate nephrolithiasis; is a kidney failure; is a renal tubular transport disease
